Disease: neurofibromatosis
Species: Xenopus tropicalis
Database: Alliance of Genome Resources disease annotations
Description: A group of disorders characterized by an autosomal dominant pattern of inheritance with high rates of spontaneous mutation and multiple neurofibromas or neurilemmomas. NEUROFIBROMATOSIS 1 (generalized neurofibromatosis) accounts for approximately 95% of cases, although multiple additional subtypes (e.g., NEUROFIBROMATOSIS 2, neurofibromatosis 3, etc.) have been described. (From Neurochirurgie 1998 Nov;44(4):267-72)
Identifier: DOID:8712
Synonyms: Multiple Neurofibroma; multiple neurofibromas; neurofibromatoses; neurofibromatosis syndrome; neurofibromatosis syndromes
Parent terms: is a autosomal dominant disease; is a RASopathy; is a Nervous System Heredodegenerative Disorders; is a Neurocutaneous Syndromes; is a Hereditary Neoplastic Syndromes; is a neurofibroma
Child terms with annotated genes: neurofibromatosis 1 (4); neurofibromatosis-Noonan syndrome (1); schwannomatosis (6)
Evidence codes: IEA electronic annotation

Associated genes (4):
- prune1 (prune exopolyphosphatase 1): implicated via orthology, IEA based on pn (Dme)
- nme2 (NME/NM23 nucleoside diphosphate kinase 2): implicated via orthology, IEA based on awd (Dme)
- LOC116412036 (protein prune homolog 2-like): implicated via orthology, IEA based on pn (Dme)
- nf1 (neurofibromin 1): implicated via orthology, IEA based on IRA1 (Sce), IRA2 (Sce), Nf1 (Dme)

Further genes annotated to more specific terms (7):
- vegfb (vascular endothelial growth factor B)
- lztr1 (leucine zipper like post translational regulator 1)
- smarcb1 (SWI/SNF related BAF chromatin remodeling complex subunit B1)
- coq6 (coenzyme Q6 monooxygenase)
- vegfa (vascular endothelial growth factor A)
- bglap (bone gamma-carboxyglutamate protein)
- nf2 (NF2, moesin-ezrin-radixin like (MERLIN) tumor suppressor)
